Organism: Drosophila melanogaster
Source: FlyEnrichr library GO Biological Process 2018
Set type: genes annotated to a Gene Ontology biological process

Genes (16):
- CG13137 (uncharacterized protein)
- chinmo (Chronologically inappropriate morphogenesis)
- edl (ETS-domain lacking)
- emb (embargoed)
- Mapmodulin (mapmodulin)
- Ns3 (Nucleostemin 3)
- Ntf-2 (Nuclear transport factor-2)
- Ntf-2r (Nuclear transport factor-2-related)
- Nup54 (Nucleoporin 54kD)
- Nup58 (Nucleoporin 58kD)
- Nxt1 (NTF2-related export protein 1)
- RanBP3 (Ran binding protein 3)
- RanGAP (Ran GTPase activating protein)
- sbr (small bristles)
- U2af50 (U2 small nuclear riboprotein auxiliary factor 50)
- ZC3H3 (ZC3H3)

Set: nucleocytoplasmic transport (GO:0006913)
